DGIdb Drug Targets 2026
Organism: Homo sapiens
Source: Harmonizome
Sets of proteins targeted by drugs by data aggregation

## NEUROPEPTIDE K
Genes: TACR1

## AMG-729
Genes: CD19

## ONO-2570366
Genes: CYSLTR2

## PAROXETINE HYDROCHLORIDE
Genes: SLC6A4

## [D-PHE6]BOMBESIN(6-13)METHYL ESTER
Genes: GRPR

## SELECTIVE ESTROGEN RECEPTOR MODULATOR TAS-108
Genes: ESR1

## VACCINE ADJUVANT
Genes: ERBB2

## NETARSUDIL
Genes: ROCK1, ROCK2, SLC6A2

## INSULIN HUMAN, ISOPHANE
Genes: INSR

## ALLOXAN
A member of the class of pyrimidones, the structure of which is that of perhydropyrimidine substituted at C-2, -4, -5 and -6 by oxo groups. (Chemical Entities of Biological Interest Ontology, CHEBI_76451)
Genes: USP2, USP1, MAPT, VDR

## COMPOUND (S)-29 [PMID: 37606563]
Genes: PIK3CD

## MEQUITAZINE
Genes: HRH1

## AESCULIOSIDE IIK
Genes: TOP1

## CL-AMIDINE
Genes: PADI3, PADI4

## ALPHA-KETOGLUTARIC ACID
Genes: OXGR1

## CAFFEIC ACID
A hydroxycinnamic acid that is cinnamic acid in which the phenyl ring is substituted by hydroxy groups at positions 3 and 4. It exists in cis and trans forms; the latter is the more common. (Chemical Entities of Biological Interest Ontology, CHEBI_36281)
Genes: GAA, KDM4E, HSD17B10, EHMT2

## [125I]SAP
Genes: TBXA2R

## ONO-AE3-208
Genes: PTGER4

## SCH 57790
Genes: CHRM2

## (-)-YM796
Genes: CHRM1

## RIPK2 INHIBITOR 5
Genes: RIPK2

## ANTI-ERBB3 MONOCLONAL ANTIBODY AV-203
Genes: NRG1, ERBB3, EGFR

## PNU-99194A
Genes: CYP2D6

## RELAXIN-3
Genes: RXFP3, RXFP2, RXFP4, RXFP1

## THIOTHIXENE HYDROCHLORIDE
Genes: HTR2A, DRD2

## TYR3-OCTREOTIDE
Genes: SSTR2

## Α-HELICAL CRF
Genes: CRHR1

## [18F]AQ-12
Genes: GHSR

## COAGULATION FACTOR IX HUMAN
Genes: F9

## DOLASETRON
Genes: NOS1AP, HTR3D, HTR3E, HTR3C, HTR3A, HTR3B

